Organism: Homo sapiens
Source: GeneSigDB
Tissue: Leukemia
Study organism: Human
Platform: affy_HG-U95Av2
Source paper: PMID 15150091, Table21

Genes (54):
ADGRG6, ADRB2, ALX1, AP1S2, ASAH1, ATP1B3, CAPN3, CDH19, CDK2, CREM, CRYAB, CRYBG1, CTH, DECR1, ERBB3, FGFR1, GPR137B, GYG1, GYPC, HSD17B1, HSPB2, IRF4, ITPKB, KCNAB2, KYNU,
LGALS3, LRRFIP1, MBP, MITF, NFIL3, OCA2, PDLIM3, PLAT, PLP1, PMEL, PRKAR1A, PRUNE2, QPCT, RAB33A, RGS2, SDCBP, SH3BGR, SIK1, SLC7A5, SOX10, ST6GALNAC2, STAT5A, TACC1, TFAP2A, TNFAIP3,
TNFRSF14, VAT1, WIPI1, ZFYVE16

Signature: Leukemia_Schaefer04_54genes
Table 2 Most abundantly expressed genes in CCSST:The 54 most abundantly expressed genes in CCSST (median fold change  5.0; P  0.0005) are listed ordered according to their expression level with respect to the ?non-CCSST?
tumors. Individual genes are represented by numbered ?probe sets? on the Affymetrix HG U95Av2 oligonucleotide microarray. The respective chromosomal localization is illustrated
in Fig. 2. Data on gene function were extracted from the Gene Ontology database (28) supplemented by GeneCards database at the Weizmann Institute of Science.12 To find potential
CREs in the gene promoter sequences ?Cis-element Cluster Finder? software was employed if reliable unique reference Sequence (RefSeq) from the LocusLink database was available.
